# MEK2

Organism: Homo sapiens
Source: Harmonizome dataset Kinase Library Serine Threonine Kinome Atlas
Set type: kinase
Association: substrate-kinase associations from high-thorughput phosphoproteomics data
Measurement: protein phosphorylation by PSPA

mitogen-activated protein kinase kinase 2. The protein encoded by this gene is a dual specificity protein kinase that belongs to the MAP kinase kinase family. This kinase is known to play a critical role in mitogen growth factor signal transduction. It phosphorylates and thus activates MAPK1/ERK2 and MAPK2/ERK3. The activation of this kinase itself is dependent on the Ser/Thr phosphorylation by MAP kinase kinase kinases. Mutations in this gene cause cardiofaciocutaneous syndrome (CFC syndrome), a disease characterized by heart defects, mental retardation, and distinctive facial features similar to those found in Noonan syndrome. The inhibition or degradation of this kinase is also found to be involved in the pathogenesis of Yersinia and anthrax. A pseudogene, which is located on chromosome 7, has been identified for this gene. [provided by RefSeq, Jul 2008] (NCBI Entrez Gene Database, 5605)

Genes (100):
- GAPDH (glyceraldehyde-3-phosphate dehydrogenase)
- MICALL2 (MICAL like 2)
- UTP15 (UTP15 small subunit processome component)
- GBF1 (golgi brefeldin A resistant guanine nucleotide exchange factor 1)
- HUWE1 (HECT, UBA and WWE domain containing E3 ubiquitin protein ligase 1)
- PKP3 (plakophilin 3)
- PKP2 (plakophilin 2)
- DCBLD2 (discoidin, CUB and LCCL domain containing 2)
- TENT5D (terminal nucleotidyltransferase 5D)
- ACTG1 (actin gamma 1)
- PASK (PAS domain containing serine/threonine kinase)
- TMF1 (TATA element modulatory factor 1)
- OSBPL3 (oxysterol binding protein like 3)
- HIF1A (hypoxia inducible factor 1 subunit alpha)
- SMCR8 (SMCR8-C9orf72 complex subunit)
- PLPP1 (phospholipid phosphatase 1)
- SENP3 (SUMO specific peptidase 3)
- RBM7 (RNA binding motif protein 7)
- UFC1 (ubiquitin-fold modifier conjugating enzyme 1)
- MYOM1 (myomesin 1)
- CCDC85C (coiled-coil domain containing 85C)
- RAF1 (Raf-1 proto-oncogene, serine/threonine kinase)
- HNRNPA1L2 (heterogeneous nuclear ribonucleoprotein A1 like 2)
- TTN (titin)
- EGFR (epidermal growth factor receptor)
- ECT2 (epithelial cell transforming 2)
- ADAR (adenosine deaminase RNA specific)
- SLC12A3 (solute carrier family 12 member 3)
- CHEK2 (checkpoint kinase 2)
- IGF1R (insulin like growth factor 1 receptor)
- PBRM1 (polybromo 1)
- DDX17 (DEAD-box helicase 17)
- RAI14 (retinoic acid induced 14)
- MAPK7 (mitogen-activated protein kinase 7)
- ANO6 (anoctamin 6)
- APOBEC3G (apolipoprotein B mRNA editing enzyme catalytic subunit 3G)
- ACTA1 (actin alpha 1, skeletal muscle)
- UBAP1 (ubiquitin associated protein 1)
- PPP2R5C (protein phosphatase 2 regulatory subunit B'gamma)
- SELPLG (selectin P ligand)
- BCAR3 (BCAR3 adaptor protein, NSP family member)
- AIP (AHR interacting HSP90 co-chaperone)
- NDRG1 (N-myc downstream regulated 1)
- TAOK2 (TAO kinase 2)
- ERBB2 (erb-b2 receptor tyrosine kinase 2)
- ERBB4 (erb-b2 receptor tyrosine kinase 4)
- AHNAK (AHNAK nucleoprotein)
- KLF10 (KLF transcription factor 10)
- PPP2R5D (protein phosphatase 2 regulatory subunit B'delta)
- SPATS2 (spermatogenesis associated serine rich 2)
- ABI1 (abl interactor 1)
- BAIAP2L1 (BAR/IMD domain containing adaptor protein 2 like 1)
- CTBP2 (C-terminal binding protein 2)
- SPANXN2 (SPANX family member N2)
- ACTC1 (actin alpha cardiac muscle 1)
- TP53BP1 (tumor protein p53 binding protein 1)
- PRKCSH (PRKCSH beta subunit of glucosidase II)
- TUBB (tubulin beta class I)
- HDAC4 (histone deacetylase 4)
- HDAC7 (histone deacetylase 7)
- SYNM (synemin)
- PGK1 (phosphoglycerate kinase 1)
- PGK2 (phosphoglycerate kinase 2)
- CBX3 (chromobox 3)
- ACTN2 (actinin alpha 2)
- MARK1 (microtubule affinity regulating kinase 1)
- MARK2 (microtubule affinity regulating kinase 2)
- MARK3 (microtubule affinity regulating kinase 3)
- AGMO (alkylglycerol monooxygenase)
- CALCOCO2 (calcium binding and coiled-coil domain 2)
- HNRNPA3 (heterogeneous nuclear ribonucleoprotein A3)
- HNRNPA1 (heterogeneous nuclear ribonucleoprotein A1)
- SLC4A1 (solute carrier family 4 member 1 (Diego blood group))
- SAMD9 (sterile alpha motif domain containing 9)
- CDR2L (cerebellar degeneration related protein 2 like)
- CCM2 (CCM2 scaffold protein)
- MYG1 (MYG1 exonuclease)
- CDC25B (cell division cycle 25B)
- BRAF (B-Raf proto-oncogene, serine/threonine kinase)
- SETD2 (SET domain containing 2, histone lysine methyltransferase)
- SGCA (sarcoglycan alpha)
- CENPU (centromere protein U)
- CENPT (centromere protein T)
- GAD2 (glutamate decarboxylase 2)
- STK38 (serine/threonine kinase 38)
- PLK4 (polo like kinase 4)
- TRPM7 (transient receptor potential cation channel subfamily M member 7)
- ACTB (actin beta)
- POTEE (POTE ankyrin domain family member E)
- INSR (insulin receptor)
- TRIP6 (thyroid hormone receptor interactor 6)
- CCDC6 (coiled-coil domain containing 6)
- BANK1 (B cell scaffold protein with ankyrin repeats 1)
- CLK1 (CDC like kinase 1)
- CLK4 (CDC like kinase 4)
- BMP2K (BMP2 inducible kinase)
- POTEJ (POTE ankyrin domain family member J)
- POTEI (POTE ankyrin domain family member I)
- POTEF (POTE ankyrin domain family member F)
- NQO1 (NAD(P)H quinone dehydrogenase 1)
